Organism: Homo sapiens
Source: miEAA, NPInter mature

microRNAs (7):
hsa-miR-103a-2-5p, hsa-miR-15b-5p, hsa-miR-16-1-3p, hsa-miR-195-3p, hsa-miR-424-5p, hsa-miR-497-3p, hsa-miR-503-3p

microRNA set: PPP1R11P2
